Organism: Homo sapiens
Source: miEAA, GO Annotations indirect mature

microRNAs (53):
hsa-miR-6765-3p, hsa-miR-6749-3p, hsa-miR-548aj-3p, hsa-miR-1-5p, hsa-miR-3183, hsa-miR-137-3p, hsa-miR-548j-3p, hsa-miR-7151-5p, hsa-miR-26b-5p, hsa-miR-130b-5p, hsa-miR-3124-3p, hsa-miR-6769b-3p, hsa-miR-548am-3p, hsa-miR-8485, hsa-miR-4279, hsa-miR-548x-3p, hsa-miR-6515-3p, hsa-miR-1-3p, hsa-miR-199a-5p, hsa-miR-7113-5p, hsa-miR-221-3p, hsa-miR-362-3p, hsa-miR-378a-3p, hsa-miR-24-3p, hsa-miR-6837-5p,
hsa-miR-454-3p, hsa-miR-448, hsa-miR-7152-3p, hsa-miR-548ah-3p, hsa-miR-4691-5p, hsa-miR-1825, hsa-miR-3925-3p, hsa-miR-146a-5p, hsa-miR-31-5p, hsa-miR-7111-3p, hsa-miR-548aq-3p, hsa-miR-1228-3p, hsa-miR-4753-3p, hsa-miR-6072, hsa-miR-199b-5p, hsa-miR-508-5p, hsa-miR-1236-3p, hsa-miR-126-3p, hsa-miR-3180-5p, hsa-miR-6793-3p, hsa-miR-6792-3p, hsa-miR-548ae-3p, hsa-miR-4685-5p, hsa-miR-126-5p, hsa-miR-329-3p,
hsa-miR-6891-3p, hsa-miR-4723-3p, hsa-miR-23a-3p

microRNA set: chemokine (C-X-C motif) ligand 12 signaling pathway (GO:0038146)
